Disease: renal artery obstruction
Species: Rattus norvegicus
Database: Alliance of Genome Resources disease annotations
Description: Narrowing or occlusion of the RENAL ARTERY or arteries. It is due usually to ATHEROSCLEROSIS; FIBROMUSCULAR DYSPLASIA; THROMBOSIS; EMBOLISM, or external pressure. The reduced renal perfusion can lead to renovascular hypertension (HYPERTENSION, RENOVASCULAR).
Identifier: DOID:2972
Synonyms: Renal Artery Obstructions; Renal Artery Stenoses; Renal Artery Stenosis
Parent terms: is a renal artery disease; is a kidney disease; is a Arterial Occlusive Diseases
Evidence codes: IEA electronic annotation; IEP expression pattern

Associated genes (3):
- Apoc3 (apolipoprotein C3): marker via orthology, IEA based on APOC3 (Hsa)
- Sod1 (superoxide dismutase 1): marker, IEP PMID:17959751
- Cd40 (CD40 molecule): marker via orthology, IEA based on CD40 (Hsa)
